GO term: MCM complex binding
Species: Mus musculus
Database: Gene Ontology annotations
Description: Binding to an MCM complex.
Identifier: GO:1904931
Synonyms: mini-chromosome maintenance complex binding
Parent terms: is a protein-containing complex binding
Aspect: molecular function
Evidence codes: ISS sequence or structural similarity

Genes annotated directly (1):
- Neil3 (nei like 3 (E. coli)): enables, ISS
